Organism: Danio rerio
Source: Gene Ontology annotations
Aspect: biological process
Evidence codes: IMP mutant phenotype

Genes annotated directly (1):
- bloc1s2 (biogenesis of lysosomal organelles complex 1 subunit 2): acts upstream of or within, IMP PMID:27719760

GO term: negative regulation of lymphoid progenitor cell differentiation
Any process that stops, prevents or reduces the frequency, rate or extent of lymphoid progenitor cell differentiation.
Identifier: GO:1905457
Synonyms: down regulation of lymphoid progenitor cell differentiation; down-regulation of lymphoid progenitor cell differentiation; downregulation of lymphoid progenitor cell differentiation
Parent terms: is a negative regulation of hematopoietic progenitor cell differentiation; is a regulation of lymphoid progenitor cell differentiation
Regulates: negatively regulates lymphoid progenitor cell differentiation
